Organism: Canis lupus familiaris
Source: Gene Ontology annotations
Aspect: biological process
Evidence codes: IBA biological aspect of ancestor; IEA electronic annotation

Genes annotated directly (2):
- A0A8I3PEL8: involved in, IBA
- CYCS (cytochrome c, somatic): involved in, IBA

Genes annotated directly: involved in, IEA (21):
- A0A8I3NPM4
- LOC119876114 (cytochrome c oxidase subunit 6C)
- LOC119866674 (cytochrome c oxidase subunit 6C)
- LOC119863903 (cytochrome c oxidase subunit 7A2, mitochondrial)
- A0A8I3MTJ4
- MT-CO1
- COX7A2
- F1PKU9
- A0A8I3Q2Z9
- A0A8I3PDM7
- LOC106558390 (cytochrome c oxidase subunit 8A, mitochondrial-like)
- COX7B2 (cytochrome c oxidase subunit VIIb2)
- A0A8I3NWB8
- COX4I1 (cytochrome c oxidase subunit 4I1)
- COX7A2L (cytochrome c oxidase subunit 7A2 like)
- A0A8I3Q4K5
- LOC100684842 (cytochrome c oxidase subunit 7B, mitochondrial-like)
- LOC100683076 (cytochrome c oxidase subunit 7B, mitochondrial-like)
- LOC100684983 (cytochrome c oxidase subunit 7B, mitochondrial)
- COX7A1 (cytochrome c oxidase subunit 7A1)
- A0A8I3MLJ4

Genes annotated directly: involved in, IBA; IEA (6):
- A0A8I3N418
- COX6A2 (cytochrome c oxidase subunit 6A2)
- MT-CO3
- LOC477508 (cytochrome c oxidase subunit 6A1, mitochondrial)
- A0A8I3PXU1
- LOC119868178 (cytochrome c oxidase subunit 6A1, mitochondrial-like)

Genes annotated directly: involved in, IEA; IBA (13):
- LOC102153059 (cytochrome c oxidase subunit 7C, mitochondrial-like)
- A0A8I3NMT8
- A0A8I3Q7X5
- A0A8I3PSZ0
- LOC102155410 (cytochrome c oxidase subunit 7C, mitochondrial)
- A0A8I3P4W9
- COX5A (cytochrome c oxidase subunit Va)
- A0A8I3PI57
- A0A8I3P4I3
- COX4I2 (cytochrome c oxidase subunit 4I2)
- A0A8I3PRV7
- LOC102151754 (cytochrome c oxidase subunit 7C, mitochondrial-like)
- COX5B (cytochrome c oxidase subunit 5B)

GO term: mitochondrial electron transport, cytochrome c to oxygen
The transfer of electrons from cytochrome c to oxygen that occurs during oxidative phosphorylation, mediated by the multisubunit enzyme known as complex IV.
Identifier: GO:0006123
Parent terms: is a aerobic electron transport chain; part of mitochondrial ATP synthesis coupled electron transport
